BIOCARTA_RNA_PATHWAY
Homo sapiens, MSigDB 2026.2.Hs, BioCarta pathways

Double Stranded RNA Induced Gene Expression. One defense against viral infection is provided by PKR, double-stranded RNA activated protein kinase. When PKR interacts with dsRNA found in cells during viral infection, PKR phosphorylates itself and cellular proteins including the translation factor elF2a and the transcription factor NF-kB. The repression of translation caused by phosphorylation of elF2a prevents cells from producing viral proteins and creating infectious viral particles. PKR phosphorylation of I-kB kinase activates NF-kB to induce transcription of inflammatory factors and stimulate an immune response that impedes viral infection. The PKR kinase is induced by interferon and some of the anti-viral activity of interferon may be mediated by PKR. Some viruses have evolved mechanisms to inactivate PKR to promote successful infection. Another substrate of PKR, the tumor suppressor p53, may be involved in potential PKR regulation of the cell cycle and apoptosis.

Members (10):
- CHUK (component of inhibitor of nuclear factor kappa B kinase complex)
- DNAJC3 (DnaJ heat shock protein family (Hsp40) member C3)
- EIF2AK2 (eukaryotic translation initiation factor 2 alpha kinase 2)
- EIF2S1 (eukaryotic translation initiation factor 2 subunit alpha)
- EIF2S2 (eukaryotic translation initiation factor 2 subunit beta)
- MAP3K14 (mitogen-activated protein kinase kinase kinase 14)
- NFKB1 (nuclear factor kappa B subunit 1)
- NFKBIA (NFKB inhibitor alpha)
- RELA (RELA proto-oncogene, NF-kB subunit)
- TP53 (tumor protein p53)
